Organism: Homo sapiens
Source: Harmonizome dataset TISSUES Curated Tissue Protein Expression Evidence Scores
Set type: tissue
Association: protein-tissue associations by integrating evidence from manual literature curation
Measurement: association by literature curation

Genes (844):
AARS1, ABCA10, ABCA5, ABCB5, ABCB6, ABCE1, ABCF1, ABCG2, ABHD2, ABHD6, ABI1, ABLIM3, ACACA, ACBD4, ACIN1, ACSL5, ACSS3, ACT, ACTBL2, ACTN4, ADAM15, ADAM8, ADAM9, ADGRE5, ADHFE1,
ADI1, AHNAK2, ALAS1, ALKBH5, AMDHD1, ANAPC5, ANK3, ANKRD6, ANXA13, ANXA2, ANXA7, AP5M1, APOF, ARHGAP35, ARHGEF28, ARL5B, ARMC10, ARPIN, ASMTL, ASNSD1, ASPH, ASPM, ATF5, ATIC, ATP13A1,
ATP9A, AVPR2, AXIN1, AZI2, B3GALT1, B3GALT5, B4GALT5, BARD1, BAZ2B, BCAR1, BCR, BFAR, BIRC5, BLID, BLTP2, BOD1L1, BPHL, BRAF, BRAP, BRI3, BTF3, C1orf116, C1orf56, C9orf78, CA12,
CA9, CACTIN, CACYBP, CAD, CADPS2, CALCR, CALML5, CAMK2B, CAMK2D, CAMLG, CANT1, CAPZA2, CARMIL1, CARS2, CASC3, CASP8AP2, CASZ1, CAV2, CBLC, CCAR1, CCDC134, CCDC167, CCDC40, CCKBR, CCN4,
CCNT1, CCT3, CCT7, CCT8, CD164, CD274, CD44, CD47, CDC20, CDC37L1, CDH17, CDK1, CDK5RAP3, CEACAM1, CENPE, CENPF, CEP162, CEP170B, CEP290, CEP85, CEP85L, CES2, CFAP298, CHAF1A, CHD7,
CHEK1, CHP2, CHRFAM7A, CHRNA7, CINP, CLDN7, CLIC5, CLTC, CMAS, CNPY2, COA4, COL28A1, COL4A3, COP1, COPRS, COQ2, CORO7, CPN2, CPSF3, CRELD2, CRISPLD1, CRTC3, CRYAB, CSF1, CSTF3,
CTAG2, CTC1, CTNNA1, CTNNAL1, CTNNB1, CTSB, CTSE, CTSO, CUL1, CWC22, CYFIP1, CYP4Z1, DCAF1, DCAF11, DCAF12, DDOST, DDR1, DDX21, DDX31, DEAF1, DEPDC1, DEPDC1B, DGAT2, DGCR8, DGKD,
DHRS2, DHX33, DIAPH1, DIAPH3, DIP2A, DNAJA2, DNAJA3, DNAJC11, DNM1L, DPP8, DTD1, DTL, DUS2, EBAG9, ECD, ECH1, ECI2, EEF1G, EGLN2, EHD4, EIF2B3, EIF3A, EIF3E, EIF3M, EIF6,
ELMOD3, EMC10, EMCN, ENAH, ENGASE, ENTPD4, EPAS1, EPHB2, ERBB2, ERBB4, EREG, ERH, ERMP1, ESR1, ESRP2, ESYT1, ETNK2, ETV5, EVPL, EXOSC2, FAM120C, FASTKD4, FBLIM1, FBXO11, FBXO45,
FBXO9, FERMT1, FGF2, FIBP, FKBP4, FNBP1L, FOCAD, FOXH1, FOXM1, FTH1, G2E3, GABPB1, GABRA5, GABRB2, GAL3ST1, GALNT2, GALNT6, GAPDH, GBA1, GCC1, GCC2, GCKR, GEMIN8, GGT1, GID8,
GLP1R, GLS2, GNAL, GNL2, GOLGA2, GOLGA3, GON4L, GPR35, GPSM1, GREB1, GSTO2, GTF2I, GTF3C3, GYG2, GZF1, H1-2, H2BC17, HAUS3, HAUS4, HAVCR2, HAX1, HBP1, HBS1L, HCFC1, HDAC10,
HDDC2, HDGF, HDHD5, HDLBP, HEATR6, HERC6, HIF1A, HIF1AN, HIVEP2, HLA-E, HLF, HMGA2, HMGB1, HMMR, HNRNPC, HNRNPK, HNRNPL, HSD17B13, HSP90AA1, HSPA5, HSPB1, HSPD1, ICE2, IFI27L2, IFT46,
IGBP1, IGF2BP2, IGF2BP3, IGHMBP2, IKBKG, IKZF5, IL13RA2, IMMT, INF2, ING1, ING2, INO80C, INO80D, INSIG1, INTS3, IQCB1, ISYNA1, ITPA, JTB, KANSL1, KARS1, KCNA5, KCNJ6, KDM5B, KIAA0586,
KIF18A, KLF11, KLHDC2, KLHL12, KLHL21, KPNA1, KPNA2, KPNA7, KPNB1, KRABD4, KRAS, KRIT1, KRT16, KRT7, KRT80, KRT81, KTN1, KYNU, LARP1, LASP1, LCK, LDHA, LDHB, LGALS1, LGALS3,
LGALS4, LGALS9, LGTN, LIMA1, LIMK2, LIMS1, LMAN1, LMBR1, LMF1, LMNA, LMO4, LONRF1, LRRC47, LRRC59, LSM4, LYSMD3, LYSMD4, LZTFL1, LZTR1, MAD2L1, MAD2L1P1, MAGEC2, MAGED2, MAP1LC3B, MAP3K8,
MAP4, MAP7D1, MAPK14, MAPK3, MAPK7, MAPK8IP1, MAPK8IP2, MARS1, MATR3, MB21D2, MC1R, MCM10, MDM4, MEAK7, MED15, MED29, MED6, MESD, MET, METTL17, MFGE8, MFSD2A, MICALL1, MIOS, MKS1,
MMP13, MMP17, MPHOSPH10, MRPL49, MRPL50, MRTFA, MSL3, MSLN, MSX1, MTDH, MTHFD1L, MTMR10, MUC1, MUC17, MUC21, MUC4, MUCL1, MVK, MYH4, MYO10, MYO5C, NAA15, NCF2, NCOA1, NCOA4,
NCOR2, NDUFA13, NDUFAF7, NDUFB9, NDUFV3, NEDD9, NEK1, NELFA, NENF, NIBAN1, NIN, NIP7, NOB1, NOC3L, NOL9, NONO, NOS2, NOTCH2, NOTUM, NOXA1, NPAS1, NPIPB3, NR1I2, NR4A1, NR5A2,
NRF1, NRG1, NRP1, NSUN5, NTRK1, NUB1, NUBPL, NUGGC, NUP107, NUPR1, OAS3, ODR4, OGDH, OGT, OSER1, OTUD4, OXA1L, P3H4, PA2G4, PACSIN3, PARD3, PARS2, PAX4, PCGF5, PCIF1,
PCSK2, PCSK6, PCYOX1, PDCD11, PDIA3, PEDS1, PEDS1-UBE2V1, PEPD, PEX1, PEX19, PFKFB3, PGAM1, PGAM2, PGK1, PGR, PHF11, PHF19, PHF20, PI15, PIAS3, PIGT, PIH1D1, PKP4, PLAAT2, PLAAT3,
PLAAT4, PLK4, PLS3, PLXNB1, PMCH, PMPCA, POMGNT1, PON3, POTEF, POU5F1B, PPA2, PPAT, PPHLN1, PPIP5K1, PPP1R18, PPP1R8, PPP2CB, PPP2R3C, PPP2R5A, PPP2R5C, PPP4C, PPY, PQBP1, PRLR, PRMT5,
PRPS2, PRPSAP1, PRSS1, PRSS50, PSD3, PSMA6, PSMB5, PSMC1, PSMC4, PSMC5, PSMD3, PSMD5, PSMD6, PTBP1, PTK6, PTOV1, PTP4A1, PTP4A2, PTPMT1, PTPN13, PTPN14, PTPRN, PXYLP1, PYGB, PYROXD1,
QARS, RAB13, RAB6A, RABEP1, RABEP2, RAE1, RAMAC, RAN, RAP1B, RARB, RARRES2, RBBP6, RBCK1, RBM15, RBM25, RBM48, RBM5, RBPJ, RC3H2, RER1, RETSAT, REV1, RFC1, RGS12, RHBDL2,
RHEB, RHNO1, RHOA, RIC3, RIMBP2, RIOK2, RIPK2, RLIM, RMND1, RNF128, RNF19A, RNF31, RNF43, RNF8, RNGTT, ROCK1, RPAP1, RPGRIP1L, RPL13, RPL17, RPL28, RPL29, RPL3, RPL7, RPL9,
RPLP2, RPP30, RPS12, RPS15A, RPS16, RPS19, RPS20, RPS27, RPS29, RPS3, RPS6, RPS6KA2, RPS8, RRM1, RRM2, RRP7A, RTCB, RUVBL1, RXFP4, RXRB, RYR3, S100A11, SAFB, SARNP, SART3,
SCAF11, SCAP, SCARB2, SEC11A, SEL1L2, SEMA6B, SERPINB3, SESN2, SF3A3, SFXN4, SH2B1, SIGMAR1, SIKE1, SINHCAF, SIRT5, SLA2, SLBP, SLC11A2, SLC12A8, SLC22A9, SLC23A2, SLC25A29, SLC25A3, SLC2A5, SLC38A2,
SLC38A4, SLC38A5, SLC3A2, SLC46A3, SLC48A1, SLC66A1, SLC9A4, SLC9A6, SMAD1, SMAD2, SMARCC1, SMIM7, SMOX, SNCG, SNRPD2, SNX14, SOD2, SORBS2, SP100, SPECC1L, SPEF2, SPINT2, SPNS1, SRP14, SRPRB,
SRSF1, SRSF11, SRXN1, ST13, STARD3, STC2, STEAP3, STIP1, STK11, STK26, STK3, STK4, STX4, SUCLA2, SUGT1, SULT1A1, SUMO1, SUPT16H, SYBU, SYCP1, SYNCRIP, SYNE4, TACC1, TAOK2, TASP1,
TBC1D8B, TBX3, TCF7L2, TERF2, TESC, TESK1, TEX10, TFAM, TFAP2B, TFAP2C, TFDP3, TFF1, TGM2, THEMIS2, TIMP3, TMCO1, TMEM135, TMEM139, TMEM161A, TMEM176A, TMEM184A, TMEM259, TMEM63B, TMPRSS4, TMTC4,
TNFRSF14, TNKS2, TNRC18, TP53, TP53BP2, TP53I3, TP73, TPD52, TPD52L1, TPI1, TPM1, TPM2, TPM3, TPP2, TPR, TPT1, TPTE, TPX2, TRAF4, TRIM24, TRIM45, TRIP10, TRMT10C, TRPC4AP, TSHR,
TSR1, TUBB, TUBG1, TUFT1, TXN, TXNRD1, TYMS, UAP1, UBA3, UBE2E3, UBE2K, UBE2S, UBE3A, UBE3B, UBR4, UHRF1, UMPS, URGCP, URI1, USH1C, USP15, USP47, USP48, USP7, UTP25,
UTP6, VARS1, VCPIP1, VHL, VIM, VIP, VMA12, VPS13C, VPS54, VWF, WBP1L, WDR5, WDR77, WDR82, WNK1, WRAP73, WWOX, WWP1, YIPF2, YKT6, YPEL3, YTHDF2, YWHAG, YWHAQ, ZBED8L,
ZBTB14, ZBTB17, ZBTB35, ZC3H14, ZC4H2, ZCCHC3, ZDHHC7, ZFHX3, ZFR, ZFYVE26, ZG16, ZKSCAN1, ZMYND8, ZNF132, ZNF133, ZNF134, ZNF135, ZNF136, ZNF137P, ZNF138, ZNF140, ZNF141, ZNF142, ZNF143, ZNF154,
ZNF155, ZNF202, ZNF211, ZNF322, ZNF324B, ZNF345, ZNF396, ZNF397, ZNF407, ZNF513, ZNF519, ZNF574, ZNF608, ZNF621, ZNF664, ZNHIT6, ZRSR2, ZSCAN32, ZW10

Gene list: adenocarcinoma cell
A cell of a cancer that begins in cells that line certain internal organs and that have glandular (secretory) properties. (BRENDA Tissue and Enzyme Source Ontology, BTO_0000604)
